GO term: maintenance of blood-brain barrier
Species: Rattus norvegicus
Database: Gene Ontology annotations
Description: Maintaining the structure and function of the blood-brain barrier, thus ensuring specific regulated transport of substances (e.g. macromolecules, small molecules, ions) into the brain, and out of the brain into the blood circulation.
Identifier: GO:0035633
Synonyms: maintenance of BBB; maintenance of blood/brain barrier
Parent terms: is a tissue homeostasis
Child terms with annotated genes: regulation of blood-brain barrier permeability (9)
Aspect: biological process
Evidence codes: IDA direct assay; IEA electronic annotation; IMP mutant phenotype; ISO sequence orthology

Genes annotated directly (5):
- Abcb1a (ATP binding cassette subfamily B member 1A): involved in, IMP PMID:26830080
- Bdkrb2 (bradykinin receptor B2): involved in, IDA PMID:20080302
- Cldn5 (claudin 5): involved in, IEA; ISO
- Ptgs1 (prostaglandin-endoperoxide synthase 1): involved in, IMP PMID:17704356; IEA
- Ptgs2 (prostaglandin-endoperoxide synthase 2): involved in, IMP PMID:17704356; IEA

Genes annotated directly: acts upstream of or within, ISO (7):
- Cd2ap (CD2-associated protein)
- Mfsd2a (MFSD2 lysolipid transporter A, lysophospholipid)
- Naglu (N-acetyl-alpha-glucosaminidase)
- Slc12a2 (solute carrier family 12 member 2)
- Slc1a1 (solute carrier family 1 member 1)
- Tspan12 (tetraspanin 12)
- Wnk3 (WNK lysine deficient protein kinase 3)

Further genes annotated to more specific terms (9):
- Abcc8 (ATP binding cassette subfamily C member 8)
- Angpt1 (angiopoietin 1)
- Ifnb1 (interferon beta 1)
- Ocln (occludin)
- Sh3gl2 (SH3 domain containing GRB2 like 2, endophilin A1)
- Tjp1 (tight junction protein 1)
- Tjp2 (tight junction protein 2)
- Vegfa (vascular endothelial growth factor A)
- Zeb2 (zinc finger E-box binding homeobox 2)
